Organism: Mus musculus
Source: Alliance of Genome Resources curated wild-type expression
Aspect: anatomical structure
Further genes annotated only to more specific terms: 1002

Genes expressed here (20):
- Dlx5 (distal-less homeobox 5): (TS12, RNA in situ) PMID:22186731; (TS10, RNA in situ) PMID:22186731; 1 more
- Dnmt3b (DNA methyltransferase 3B): (TS13, immunohistochemistry) PMID:23094090; (TS12, immunohistochemistry) PMID:23094090
- Eftud2 (elongation factor Tu GTP binding domain containing 2): (TS15, RNA in situ) PMID:31276534
- Fn1 (fibronectin 1): (TS13, RNA in situ) PMID:26845241
- Foxg1 (forkhead box G1): (TS12, RNA in situ) PMID:22186731
- Gata3 (GATA binding protein 3): (TS17, immunohistochemistry) PMID:11793341
- Gpc4 (glypican 4): (TS15, RNA in situ) PMID:17107664
- Hesx1 (homeobox gene expressed in ES cells): (TS12, RNA in situ) PMID:22186731
- Irf6 (interferon regulatory factor 6): (TS14, immunohistochemistry) PMID:30689861
- Meis2 (Meis homeobox 2): (TS11, RNA in situ) PMID:9337138; (TS11, RNA in situ) PMID:9337137
- Pax3 (paired box 3): (TS15, RNA in situ) PMID:41253813
- Pax8 (paired box 8): (TS11, immunohistochemistry) PMID:37191061; (TS12, immunohistochemistry) PMID:37191061
- Six3 (sine oculis-related homeobox 3): (TS12, RNA in situ) PMID:22186731
- Snai1 (snail family zinc finger 1): (TS12, RNA in situ) PMID:24508530
- Sox2 (SRY (sex determining region Y)-box 2): (TS12, RNA in situ) PMID:24508530; (TS10, RNA in situ) PMID:22186731
- Sox3 (SRY (sex determining region Y)-box 3): (TS12, RNA in situ) PMID:24508530
- Spint2 (serine protease inhibitor, Kunitz type 2): (TS13, knock-in reporter) PMID:19592578; (TS12, knock-in reporter) PMID:19592578
- Spry4 (sprouty RTK signaling antagonist 4): (TS21, knock-in reporter) PMID:29964027
- Tfap2a (transcription factor AP-2, alpha): (TS14, immunohistochemistry) PMID:30689861
- Tfap2c (transcription factor AP-2, gamma): (TS11, RNA in situ) PMID:22186731; (TS10, RNA in situ) PMID:22186731

Structure: non-neural ectoderm
Identifier: EMAPA:16074
Parent terms: is a embryo ectoderm
Child terms with annotated genes: surface ectoderm (755); limb ectoderm (281); branchial arch ectoderm (170); alimentary system ectoderm (139); pre-placodal region (11); ectodermal placode (439)
